Gene set: CHEMBL:CHEMBL1576310
Species: Homo sapiens
Database: Harmonizome dataset DGIdb Drug Targets 2026
Link: https://dgidb.org/results?searchType=drug&searchTerms=CHEMBL:CHEMBL1576310
Set type: drug
Association: protein-drug associations by data aggregation and curation
Measurement: association by data aggregation

Genes (11):
- PSMD14 (proteasome 26S subunit, non-ATPase 14)
- PTK2B (protein tyrosine kinase 2 beta)
- RAPGEF3 (Rap guanine nucleotide exchange factor 3)
- APAF1 (apoptotic peptidase activating factor 1)
- RAPGEF4 (Rap guanine nucleotide exchange factor 4)
- MITF (melanocyte inducing transcription factor)
- WRN (WRN RecQ like helicase)
- FEN1 (flap structure-specific endonuclease 1)
- ATXN2 (ataxin 2)
- KDM4A (lysine demethylase 4A)
- EHMT2 (euchromatic histone lysine methyltransferase 2)
